# TG(20:5(5Z,8Z,11Z,14Z,17Z)/18:1(11Z)/22:5(7Z,10Z,13Z,16Z,19Z))

Organism: Homo sapiens
Source: Harmonizome dataset HMDB Metabolites of Enzymes
Set type: metabolite
Association: protein-metabolite associations by manual literature curation
Measurement: association by literature curation

Genes (34):
- APOA1 (apolipoprotein A1)
- APOA4 (apolipoprotein A4)
- APOA5 (apolipoprotein A5)
- APOB (apolipoprotein B)
- APOC3 (apolipoprotein C3)
- APOE (apolipoprotein E)
- CD36 (CD36 molecule (CD36 blood group))
- CEL (carboxyl ester lipase)
- CES1 (carboxylesterase 1)
- CETP (cholesteryl ester transfer protein)
- CPT1A (carnitine palmitoyltransferase 1A)
- CPT1B (carnitine palmitoyltransferase 1B)
- CPT2 (carnitine palmitoyltransferase 2)
- DGAT1 (diacylglycerol O-acyltransferase 1)
- DGAT2 (diacylglycerol O-acyltransferase 2)
- LIPA (lipase A, lysosomal acid type)
- LIPC (lipase C, hepatic type)
- LIPE (lipase E, hormone sensitive type)
- LIPF (lipase F, gastric type)
- LIPG (lipase G, endothelial type)
- LPL (lipoprotein lipase)
- MGLL (monoglyceride lipase)
- MOGAT1 (monoacylglycerol O-acyltransferase 1)
- MOGAT2 (monoacylglycerol O-acyltransferase 2)
- MOGAT3 (monoacylglycerol O-acyltransferase 3)
- MTTP (microsomal triglyceride transfer protein)
- P4HB (prolyl 4-hydroxylase subunit beta)
- PLB1 (phospholipase B1)
- PNLIP (pancreatic lipase)
- PNLIPRP1 (pancreatic lipase related protein 1)
- PNLIPRP2 (pancreatic lipase related protein 2 (gene/pseudogene))
- PNPLA3 (patatin like domain 3, 1-acylglycerol-3-phosphate O-acyltransferase)
- PNPLA4 (patatin like domain 4, phospholipase and triacylglycerol lipase)
- SLC27A1 (solute carrier family 27 member 1)

Link: http://www.hmdb.ca/metabolites/HMDB55722
